Disease: sideroblastic anemia
Species: Mus musculus
Database: Alliance of Genome Resources disease annotations
Description: A microcytic anemia where the bone marrow produces ringed sideroblasts rather than healthy red blood cells (erythrocytes).
Identifier: DOID:8955
Synonyms: hypochromic anemia with iron loading; sideroblastic anemias
Parent terms: is a microcytic anemia; is a aplastic anemia; is a Refractory Anemia
Child terms with annotated genes: X-linked sideroblastic anemia with ataxia (1); sideroblastic anemia 1 (1); autosomal recessive pyridoxine-refractory sideroblastic anemia 2 (1); autosomal dominant sideroblastic anemia 4 (1); sideroblastic anemia 5 (1); myopathy, lactic acidosis, and sideroblastic anemia (2); sideroblastic anemia with B-cell immunodeficiency, periodic fevers, and developmental delay (1); autosomal recessive pyridoxine-refractory sideroblastic anemia 3 (1)
Evidence codes: IEA electronic annotation

Associated genes (7):
- Abcb7 (ATP-binding cassette, sub-family B member 7): marker via orthology, IEA based on ABCB7 (Hsa)
- Alas2 (aminolevulinic acid synthase 2, erythroid): implicated via orthology, IEA based on ALAS2 (Hsa); IEA based on alas2 (Dre)
- Calr (calreticulin): implicated via orthology, IEA based on CALR (Hsa)
- Hscb (HscB iron-sulfur cluster co-chaperone): implicated via orthology, IEA based on hscb (Dre)
- Lars2 (leucyl-tRNA synthetase, mitochondrial): implicated via orthology, IEA based on LARS2 (Hsa)
- Slc25a38 (solute carrier family 25, member 38): implicated via orthology, IEA based on HEM25 (Sce)
- Trnt1 (tRNA nucleotidyl transferase, CCA-adding, 1): implicated via orthology, IEA based on CCA1 (Sce)

Further genes annotated to more specific terms (4):
- Glrx5 (glutaredoxin 5)
- Hspa9 (heat shock protein family A (Hsp70) member 9)
- Pus1 (pseudouridine synthase 1)
- Yars2 (tyrosyl-tRNA synthetase 2 (mitochondrial))
